Disease: multicentric Castleman disease
Species: Mus musculus
Database: Alliance of Genome Resources disease annotations
Description: A Castleman disease characterized by systemic inflammatory symptoms, polyclonal lymphoproliferation, cytopenias, and multiple organ system dysfunction caused by a cytokine storm often including interleukin-6.
Identifier: DOID:0111152
Synonyms: HHV-8-associated multicentric Castleman disease; HHV8 Multicentric Castleman Disease; Idiopathic multicentric Castleman's disease; KSHV-Associated Multicentric Castleman Disease; KSHV Muticentric Castleman Disease; MCD
Parent terms: is a Castleman disease
Evidence codes: TAS traceable author statement

Associated genes (1):
- Cabin1 (calcineurin binding protein 1): implicated, TAS (Cabin1<em2Dcfaj>) PMID:40811789; TAS PMID:40811789
